Organism: Homo sapiens
Source: DGIdb

Targets (44):
- AKT1 (AKT serine/threonine kinase 1): DTC
- AKT2 (AKT serine/threonine kinase 2): DTC
- AKT3 (AKT serine/threonine kinase 3): DTC
- AURKA (aurora kinase A): DTC
- AURKB (aurora kinase B): DTC
- CAMK2B (calcium/calmodulin dependent protein kinase II beta): DTC
- CDC42BPA (CDC42 binding protein kinase alpha): DTC
- CDC7 (cell division cycle 7): DTC
- CDK2 (cyclin dependent kinase 2): DTC
- CLK4 (CDC like kinase 4): DTC
- DAPK3 (death associated protein kinase 3): DTC
- FLT3 (fms related receptor tyrosine kinase 3): DTC
- FLT4 (fms related receptor tyrosine kinase 4): DTC
- GSK3A (glycogen synthase kinase 3 alpha): DTC
- GSK3B (glycogen synthase kinase 3 beta): DTC
- HIPK2 (homeodomain interacting protein kinase 2): DTC
- HIPK4 (homeodomain interacting protein kinase 4): DTC
- LCK (LCK proto-oncogene, Src family tyrosine kinase): DTC
- MAP4K5 (mitogen-activated protein kinase kinase kinase kinase 5): DTC
- MARK2 (microtubule affinity regulating kinase 2): DTC
- MARK3 (microtubule affinity regulating kinase 3): DTC
- MKNK2 (MAPK interacting serine/threonine kinase 2): DTC
- PIM1 (Pim-1 proto-oncogene, serine/threonine kinase): DTC
- PIM3 (Pim-3 proto-oncogene, serine/threonine kinase): DTC
- PKN2 (protein kinase N2): DTC
- PLK4 (polo like kinase 4): DTC
- PRKACA (protein kinase cAMP-activated catalytic subunit alpha): DTC
- PRKCD (protein kinase C delta): DTC
- PRKCG (protein kinase C gamma): DTC
- PRKCI (protein kinase C iota): DTC
- PRKCZ (protein kinase C zeta): DTC
- PRKD2 (protein kinase D2): DTC
- PRKD3 (protein kinase D3): DTC
- PRKG1 (protein kinase cGMP-dependent 1): DTC
- PRKG2 (protein kinase cGMP-dependent 2): DTC
- PRKX (protein kinase cAMP-dependent X-linked catalytic subunit): DTC
- RPS6KA3 (ribosomal protein S6 kinase A3): DTC
- RPS6KA5 (ribosomal protein S6 kinase A5): DTC
- RPS6KB1 (ribosomal protein S6 kinase B1): DTC
- SGK2 (serum/glucocorticoid regulated kinase 2): DTC
- SLK (STE20 like kinase): DTC
- SRPK1 (SRSF protein kinase 1): DTC
- STK17A (serine/threonine kinase 17a): DTC
- TSSK1B (testis specific serine kinase 1B): DTC

Compound: GSK-269962A
